Downregulation of ERBB2:ERBB3 signaling
Rattus norvegicus, Reactome, Enrichment Map gene sets

Identifier: 10185961
Note: members projected from human orthologs

Genes (12):
- Akt1 (AKT serine/threonine kinase 1)
- Akt2 (AKT serine/threonine kinase 2)
- Akt3 (AKT serine/threonine kinase 3)
- Erbb2 (erb-b2 receptor tyrosine kinase 2)
- Erbb3 (erb-b2 receptor tyrosine kinase 3)
- Nrg2 (neuregulin 2)
- Rnf41 (ring finger protein 41)
- Rps27a (ribosomal protein S27a)
- Ubb (ubiquitin B)
- Ubbl1 (ubiquitin B like 1)
- Ubc (ubiquitin C)
- Usp8 (ubiquitin specific peptidase 8)
